ARNT2 (Homo sapiens): relations recorded in curated interaction databases

ARNT2 interacts with ADAMTSL4 (BioGRID) [PMID 24722188]; AHR (BioGRID) [PMID 18096572]; AP1M1 (IntAct/BioGRID) [PMID 32296183]; AP3M1 (IntAct/BioGRID) [PMID 32296183]; APP (BioGRID) [PMID 21832049]; ARNT (HPRD) [PMID 8927054]; ATF2 (BIND) [PMID 15546613]; BCL6 (IntAct/BioGRID) [PMID 16147992]; BIRC2 (BioGRID) [PMID 33961781]; CALCOCO2 (IntAct/BioGRID) [PMID 24722188]; CALML3 (BioGRID) [PMID 33961781]; CAPN7 (IntAct/BioGRID) [PMID 32296183]; CCDC33 (IntAct/BioGRID) [PMID 24722188]; CDR2 (IntAct/BioGRID) [PMID 24722188]; CEP57L1 (BioGRID) [PMID 24722188]; CEP63 (IntAct/BioGRID) [PMID 24722188]; CLPP (IntAct/BioGRID) [PMID 28514442]; CREB1 (BIND) [PMID 15688015]; CTBP1 (IntAct/BioGRID) [PMID 24722188]; DGCR6 (IntAct/BioGRID) [PMID 24722188]; DNM2 (IntAct) [PMID 32814053]; DTX2 (IntAct/BioGRID) [PMID 24722188, 32296183]; DYDC1 (IntAct/BioGRID) [PMID 24722188]; E2F1 (BIND) [PMID 11799066, 11799067]; E2F4 (BIND) [PMID 11799066, 11799067, 15525513, 15782160].
ARNT2 interacts with EPAS1 (IntAct/BioGRID) [PMID 20211142, 23275444]; FAAP20 (IntAct/BioGRID) [PMID 32296183]; FNTA (IntAct/BioGRID) [PMID 28514442, 33961781]; FNTB (IntAct/BioGRID) [PMID 28514442]; GOLGA2 (IntAct/BioGRID) [PMID 24722188]; HIF1A (IntAct/BioGRID/HPRD) [PMID 8927054, 24722188, 28514442, 33961781]; HSPB1 (IntAct) [PMID 32814053]; HTRA2 (IntAct) [PMID 32814053]; HTT (IntAct) [PMID 32814053]; IKZF3 (IntAct/BioGRID) [PMID 24722188]; JUN (BIND) [PMID 15546613, 15688015]; JUND (BIND) [PMID 15688015]; KIF1B (IntAct) [PMID 32814053]; KIFC3 (IntAct/BioGRID) [PMID 24722188]; LMO2 (IntAct/BioGRID) [PMID 32296183]; LMO4 (IntAct/BioGRID) [PMID 32296183]; LZTS2 (IntAct/BioGRID) [PMID 24722188]; MAGEA4 (IntAct/BioGRID) [PMID 24722188]; MAGED1 (BioGRID) [PMID 27472814]; MEIS2 (IntAct/BioGRID) [PMID 24722188]; MEOX2 (BioGRID) [PMID 24722188]; MIPOL1 (IntAct/BioGRID) [PMID 24722188]; MTDH (BioGRID) [PMID 22199357]; MTUS2 (IntAct/BioGRID) [PMID 24722188]; NCOA3 (IntAct/BioGRID) [PMID 24722188].
ARNT2 interacts with NDE1 (IntAct/BioGRID) [PMID 24722188]; NPAS1 (IntAct/BioGRID) [PMID 28514442, 33961781]; NPAS2 (IntAct/BioGRID) [PMID 24722188]; NPAS3 (IntAct/BioGRID) [PMID 24722188, 33961781]; NPAS4 (BioGRID/HPRD) [PMID 14701734, 24465693]; OSGIN1 (IntAct/BioGRID) [PMID 32296183]; PDE4DIP (IntAct/BioGRID) [PMID 24722188]; PLSCR1 (IntAct/BioGRID) [PMID 24722188]; POLR2A (BIND) [PMID 15899964]; PRKN (IntAct) [PMID 32814053]; PRPH (IntAct) [PMID 32814053]; PRPS1 (IntAct) [PMID 32814053]; PSMB1 (IntAct/BioGRID) [PMID 32296183]; RBCK1 (IntAct/BioGRID) [PMID 24722188]; RBL2 (BIND) [PMID 15525513]; REL (IntAct/BioGRID) [PMID 24722188]; RFX6 (IntAct/BioGRID) [PMID 24722188]; RIMBP3 (IntAct/BioGRID) [PMID 24722188]; RINT1 (IntAct/BioGRID) [PMID 24722188]; RNF11 (IntAct) [PMID 32814053]; S100A2 (BioGRID) [PMID 33961781]; SH3GL2 (IntAct/BioGRID) [PMID 21988832]; SIM1 (IntAct/BioGRID) [PMID 27472814, 32296183]; SIM2 (IntAct/BioGRID) [PMID 14701734, 27472814, 28514442, 33961781]; SORBS3 (IntAct/BioGRID) [PMID 24722188].
ARNT2 interacts with SPAG5 (IntAct/BioGRID) [PMID 24722188]; SSBP3 (IntAct/BioGRID) [PMID 24722188]; SSX2IP (IntAct/BioGRID) [PMID 24722188]; STK16 (IntAct/BioGRID) [PMID 32296183]; SYCE1 (IntAct/BioGRID) [PMID 24722188]; TACC3 (IntAct/BioGRID) [PMID 24722188]; TADA2A (IntAct/BioGRID) [PMID 24722188]; TAF1 (BIND) [PMID 15899964, 15988478]; TAX1BP3 (IntAct/BioGRID) [PMID 21988832]; TFIP11 (IntAct/BioGRID) [PMID 24722188]; TRAF1 (IntAct/BioGRID) [PMID 24722188]; TRAF2 (IntAct/BioGRID) [PMID 24722188]; TRAF4 (IntAct/BioGRID) [PMID 24722188, 28514442, 33961781]; TRIM23 (IntAct/BioGRID) [PMID 24722188]; TRIM27 (IntAct/BioGRID) [PMID 24722188]; TRIM37 (BioGRID) [PMID 24722188]; TRIM42 (IntAct/BioGRID) [PMID 24722188]; TRIP6 (BioGRID) [PMID 24722188]; TSPOAP1 (BioGRID) [PMID 24722188]; USHBP1 (IntAct/BioGRID) [PMID 24722188]; USP7 (IntAct/BioGRID/HPRD) [PMID 16713569]; VPS52 (IntAct/BioGRID) [PMID 24722188]; WFS1 (IntAct) [PMID 32814053]; ZNF341 (IntAct/BioGRID) [PMID 24722188].